EPHB4-related capillary malformation-arteriovenous malformation
Homo sapiens, Orphanet rare diseases and associated genes

A rare capillary malformation-arteriovenous malformation characterized by multifocal pink-to-red cutaneous capillary malformations, mainly localized on the extremities, trunk, head and neck. Bier spots, epistaxis, and telangiectasias on the lips, perioral region and on the upper thorax are frequently observed. Arteriovenous malformations and fistulas involving muscle, bone, the spine and the brain may also be present. Most patients are asymptomatic except for the capillary malformations, the family history is often positive for capillary malformations.

Identifier: ORPHA:693912
Parent terms: is a Capillary malformation-arteriovenous malformation

Associated genes (1):
- EPHB4 (EPH receptor B4): disease-causing germline mutation(s), PMID:30760892
